Organism: Homo sapiens
Source: ChEA3 tissue library, brain
Content: genes co-expressed with the factor in samples of this tissue

Co-expressed genes (300):
PTPRZ1, SNRPGP10, SLC35F1, NXNL2, NBPF14, SRGAP2C, FAM171B, CHD9, FABP7, ABCC9, SEPTIN7, ITGB8, MAP3K1, LDHAL6CP, RDH16, PON2, REV3L, SOX9, IGDCC4, TECRL, OPHN1, SLC1A3, B3GALT1, ASTN2, SALL3,
MIR9-1HG, HTN1, C6orf62, TFPI, SDCBP, CACNB2, CFAP69, SEMA5A, RFTN2, CRB1, ARHGAP15, PARP15, RP11-749H20.3, CYSLTR1, KCNE4, NBPF10, TMEM182, REXO1L1P, RP11-526A4.1, EYA4, C3orf70, SFT2D2, ANGPTL1, SNTG1, SLFN12L,
TIGD1, SLC15A2, ERVW-1, HAT1, CAMK2D, GAD1, EFCAB6, AP002962.1, DBI, ZC3H11D, MORC4, GADL1, RP11-153M7.3, AL023806.1, ATP10B, RP1-76C18.1, PPP1R12A, FRK, JMJD1C, SHISA9, ZBTB20, RNF180, TMEM212, HTRA4, ZEB1,
EPPIN, FSIP2, MYORG, ABCA1, ELOVL2, HTN3, EFHC1, CSNK1A1, BAZ2B, RP11-484L7.2, NHSL1, ORC4, BEST3, AEBP2, ATM, POTEC, ASB3, DELEC1, NPAS3, EYS, PPIP5K2, SRGAP2B, CAPS2, AKR1B15, HEATR5A,
TRAPPC3L, THOC2, MARCKS, SEMA6D, WDPCP, ADAMTS3, HOPX, ZSCAN30, FAM241A, RHOJ, DYNAP, EFCAB3, N4BP2L2, TEX35, RPAP2, ALPK1, AC008072.1, ANKRD10, TPH2, RSPRY1, PUS7L, ETV5, DUSP6, SRSF6, PCMTD1,
PRKD3, APOL4, SEPTIN11, CLN5, MIPOL1, ETV1, CA12, XAF1, TRIB2, GALR1, TLK1, LINC02898, ZNF471, ANKFN1, TCF12, ABCD3, RAB31, LCLAT1, SPATA6L, EIF4E, CDK6, PHC3, NAA15, DDAH1, ARL6IP1,
DYNC2H1, CTCFL, ASB4, FMO5, IGFL4, PATE4, CREB5, SCRG1, CCDC88A, UGGT2, TCAF2, PTCD3, AASS, FNIP1, NEMF, CTD-2554C21.2, DLX2, RP11-568K15.1, HNMT, TCF4, USP34, FRYL, VPS35, PGM3, SAR1B,
EPCIP, MCTP2, NBPF19, CAPZA2, CCND2, PTEN, MT-CYB, DDX5, KLHDC8A, SNCAIP, PPP1CB, CEP350, FZD3, FAM76A, SRGAP2, WSB1, ACSM2B, SUB1, SULT1B1, TBC1D8B, DLX1, CENPQ, MMP16, ATOSA, DCLRE1C,
SLC22A25, LRRC3B, ZNF436, BNIP3L, ADH4, PARP14, ZNF292, GLCCI1, SUGT1, ANKRD36BP2, ASCC1, ROBO2, MDM4, ARID4A, FCRL5, HMGCS1, KMT2C, SPATA6, MAML2, BLOC1S6, CYSLTR2, KYNU, ACSM2A, JAM2, PTPRG,
NCKAP1L, SPRY1, PDGFRA, PAG1, ADAM9, KDM5A, TASOR, SHC4, PDS5B, SP4, FAM111A, SCART1, ZNF638, COMMD10, FANCM, AL365202.1, SYNE2, SOS2, KIF20B, PRKD1, KLRD1, GNAI3, PPP6R3, NEK1, SNX13,
TBC1D32, PLEKHH2, IQCF3, USP15, ZNF224, ALG10B, QKI, CCDC169, DMTF1, SLC14A2, CCDC122, NPAP1, TRIM22, STIM2, FOXG1, PLCE1, ETNK1, CDC42BPA, ADAM32, MCOLN3, PCDHA4, ZNF736, TMEM45A, AC008565.1, RASEF,
VPS13B, AGO3, RP11-453N18.1, ABCA9, RGS6, MYLK3, ASPM, RANBP2, LRRTM3, CHP2, FER, ATRX, CFLAR, INTU, UBA6, SOX4, LUZP2, PGGT1B, RFX3, SLF1, WEE1, VPS13C, NUSAP1, KANSL1L, SSR1

Transcription factor: SOX6 (SRY-box transcription factor 6)
